holoprosencephaly-hypokinesia-congenital contractures syndrome
Homo sapiens, GenCC gene-disease validity submissions

Identifier: MONDO:0010610

Genes (1):
- GPKOW (G-patch domain and KOW motifs): limited (x-linked, Illumina); moderate (x-linked, ClinGen) PMID:25296192 PMID:28612833; supportive (x-linked recessive, Orphanet) PMID:28612833
